Mucopolysaccharidosis type 6, rapidly progressing
Homo sapiens, Orphanet rare diseases and associated genes

Identifier: ORPHA:276212
Parent terms: is a Mucopolysaccharidosis type 6

Associated genes (1):
- ARSB (arylsulfatase B): disease-causing germline mutation(s)
